Organism: Sus scrofa
Source: Gene Ontology annotations
Aspect: biological process
Evidence codes: IEA electronic annotation

Genes annotated directly (1):
- DTWD2 (DTW domain containing 2): involved in, IEA

GO term: glycoRNA biosynthetic process
The posttranscriptional addition of a carbohydrate or carbohydrate derivative unit to residues in an RNA molecule. GlycoRNA consists of RNAs modified with secretory N-glycans that are presented on the cell surface.
Identifier: GO:0141217
Synonyms: glycoRNA biosynthesis; RNA glycosylation
Parent terms: is a RNA processing
